# relaxation of vascular smooth muscle

Organism: Homo sapiens
Source: Harmonizome dataset GO Biological Process Annotations 2015
Set type: biological process

A process in which the extent of vascular smooth muscle contraction is reduced. Vascular smooth muscle relaxation is mediated via a decrease in the phosphorylation state of myosin light chain. This can be achieved by removal of calcium from the cytoplasm to the sarcoplasmic reticulum lumen through the action of Ca2+ ATPases leading to a decrease myosin light chain kinase activity, and through calcium-independent pathways leading to a increase in myosin light chain phosphatase activity. (Gene Ontology, GO_0060087)

Genes (7):
ADORA1, ADORA2B, GUCY1A1, IRAG1, PRKG1, RGS2, SOD1

Link: http://amigo.geneontology.org/amigo/term/GO:0060087
